resistance to chemicals: decreased (cercosporamide)
Candida albicans SC5314, Candida Genome Database phenotype annotations

Parent terms: is a resistance to chemicals: decreased

Genes whose perturbation gives this phenotype (1):
- SUR7 (Sur7p): null, homozygous diploid, classical genetics PMID:21115741
